Regulator (lncRNA or gene): TDRG1 (testis development regulator, piRNA precursor)
Species: Homo sapiens
Database: LncTarD

Positively regulated targets (8):
- ELK1 (ETS transcription factor ELK1): Cervical cancer, ceRNA(miR-330-5p), cell proliferation(+);cell migration(+); PMID 31539116
- HDGF (heparin binding growth factor): Gastric cancer, ceRNA(miR-873-5p), cell growth(+);cell migration(+); PMID 31726370
- KLF5 (KLF transcription factor 5): Non-small cell lung cancer, ceRNA(miR-214-5p), cell proliferation(+);cell migration(+);cell invasion(+);apoptosis process(-);; PMID 34856848
- RHOC (ras homolog family member C): Ovarian cancer, tumorigenesis(+);cancer progression(+); PMID 28984384
- SEMA4C (semaphorin 4C): Cervical cancer, ceRNA(miR-214-5p), cell invasion(+); PMID 33394293
- SOX4 (SRY-box transcription factor 4): Cervical cancer, ceRNA(miR-214-5p), cell proliferation(+);cell migration(+);cell invasion(+);epithelial to mesenchymal transition(+); PMID 32106739
- TNFRSF21 (TNF receptor superfamily member 21): Cardiac fibrosis, ceRNA(miR-605-3p), fibrotic(+);inflammatory response(+); PMID 34775426
- VEGFA (vascular endothelial growth factor A): Endometrial cancer, interact with protein, cell proliferation(+);cell invasion(+); Diabetic retinopathy, cell proliferation(+);cell migration(+); PMID 29920344, 32082175

Negatively regulated targets (2):
- miR-196: Ovarian cancer, sponge, tumorigenesis(+);cancer progression(+); PMID 28984384
- miR-214-5p: Pre-eclampsia, interact with protein, cell viability(+);cell migration(+);cell invasion(+);cell proliferation(+); PMID 31885100
